Organism: Homo sapiens
Source: miEAA, NPInter precursor

microRNAs (2):
hsa-mir-148b, hsa-mir-99a

microRNA set: SRSF10
